microRNA set: GO0060992 response to fungicide
Species: Rattus norvegicus
Database: miEAA, miRWalk GO mature

microRNAs (2):
- rno-miR-132-3p
- rno-miR-181a-5p
